PMC3190105__F1
Homo sapiens, Harmonizome dataset PFOCR Pathway Figure Associations 2023

TLR-dependent and JAK/STAT-dependent signaling pathways in microglia (Pathway Figure Optical Character Recognition, )

Study: PMC3190105
Link: https://pfocr.wikipathways.org/figures/PMC3190105__F1.html
Set type: pathway

Genes (23):
- TLR3 (toll like receptor 3)
- TLR9 (toll like receptor 9)
- STAT1 (signal transducer and activator of transcription 1)
- TLR8 (toll like receptor 8)
- TBK1 (TANK binding kinase 1)
- TRAF3 (TNF receptor associated factor 3)
- TRAF6 (TNF receptor associated factor 6)
- IRF7 (interferon regulatory factor 7)
- TIRAP (TIR domain containing adaptor protein)
- TLR5 (toll like receptor 5)
- TLR2 (toll like receptor 2)
- JAK1 (Janus kinase 1)
- MYD88 (MYD88 innate immune signal transduction adaptor)
- JAK2 (Janus kinase 2)
- TANK (TRAF family member associated NFKB activator)
- IRAK1 (interleukin 1 receptor associated kinase 1)
- TLR6 (toll like receptor 6)
- IRF3 (interferon regulatory factor 3)
- TLR7 (toll like receptor 7)
- TLR1 (toll like receptor 1)
- IFNGR1 (interferon gamma receptor 1)
- IFNGR2 (interferon gamma receptor 2)
- TLR4 (toll like receptor 4)
